Relations of Homo sapiens LRRC37A in curated interaction databases, through Pathway Commons

LRRC37A interacts with VIRMA (BioGRID) [PMID 29507755].